C-C chemokine receptor type 2 (CCR2)
Therapeutic Target Database, clinical trial target

Gene: CCR2
Synonyms: Monocyte chemoattractant protein 1 receptor; MCP-1-R; Chemokine receptor CCR2B; CMKBR2; CD192; CCR-2; CC-CKR-2; C-C CKR-2
Class: GPCR rhodopsin
Function: Its binding with CCL2 on monocytes and macrophages mediates chemotaxis and migration induction through the activation of the PI3K cascade, the small G protein Rac and lamellipodium protrusion. Also acts as a receptor for the beta-defensin DEFB106A/DEFB106B. Regulates the expression of T-cell inflammatory cytokines and T-cell differentiation, promoting the differentiation of T-cells into T-helper 17 cells (Th17) during inflammation. Faciltates the export of mature thymocytes by enhancing directional movement of thymocytes to sphingosine-1-phosphate stimulation and up-regulation of S1P1R expression; signals through the JAK-STAT pathway to regulate FOXO1 activity leading to an increased expression of S1P1R. Plays an important role in mediating peripheral nerve injury-induced neuropathic pain. Increases NMDA-mediated synaptic transmission in both dopamine D1 and D2 receptor-containing neurons, which may be caused by MAPK/ERK-dependent phosphorylation of GRIN2B/NMDAR2B. Mediates the recruitment of macrophages and monocytes to the injury site following brain injury. Key functional receptor for CCL2 but can also bind CCL7 and CCL12.

Drugs by highest clinical status
Phase 2: CCX-140 (antagonist); AZD-2423 (antagonist); CCX872 (inhibitor); MK-0812 (antagonist); MLN1202 (antagonist); BMS-813160 (modulator); Cenicriviroc (antagonist)
Phase 1: TAK-202 (antagonist); OPL-CCL2-LPM (modulator); CNTX-6970 (antagonist); Aminoguanidine (antagonist)
Discontinued in Phase 1: INCB8696 (antagonist); CCX915 (antagonist)
Preclinical: MCP-1 (antagonist); RS-504393 (antagonist)
Terminated: INCB3344 (antagonist); AZD-6942 (antagonist); SB-282241 (antagonist)
Investigative: INCB-10820 (antagonist); RS-136270 (antagonist); (S)-3-(2',2'-Dimethyl-propionyl)amino-caprolactam (inhibitor); BMS-A (antagonist); RAP-103 (modulator); GSK-1344386B (antagonist); (S)-3-(1'-Adamantanecarbonyl)amino-caprolactam (inhibitor); NSC-651016 (inhibitor); (R)-3-(1'-Adamantanecarbonyl)amino-caprolactam (inhibitor); RS-102895 (antagonist); Teijin-lead_cmp_5 (antagonist); RAP-310 (modulator); viral macrophage inflammatory protein-II (antagonist)
